Optic neuritis
Homo sapiens, Human Phenotype Ontology gene annotations

Inflammation of the optic nerve.

Identifier: HP:0100653
Parent terms: is a Abnormal optic nerve morphology; is a Neuroinflammation
Child terms with annotated genes: Retrobulbar optic neuritis (18)

Genes with this phenotype in their diseases (22):
- C4A (complement C4A (Chido/Rodgers blood group)): Behçet disease (ORPHA:117, occasional)
- CCR1 (C-C motif chemokine receptor 1): Behçet disease (ORPHA:117, occasional)
- CTLA4 (cytotoxic T-lymphocyte associated protein 4): Autoimmune lymphoproliferative syndrome due to CTLA4 haploinsuffiency (ORPHA:436159, very rare)
- ERAP1 (endoplasmic reticulum aminopeptidase 1): Behçet disease (ORPHA:117, occasional)
- FAS (Fas cell surface death receptor): Behçet disease (ORPHA:117, occasional)
- HLA-B (major histocompatibility complex, class I, B): Behçet disease (ORPHA:117, occasional)
- IFNGR1 (interferon gamma receptor 1): Behçet disease (ORPHA:117, occasional)
- IKBKG (inhibitor of nuclear factor kappa B kinase regulatory subunit gamma): autoinflammatory disease, X-linked (OMIM:301081, 1/3)
- IL10 (interleukin 10): Behçet disease (ORPHA:117, occasional)
- IL12A (interleukin 12A): Behçet disease (ORPHA:117, occasional)
- IL12A-AS1 (IL12A antisense RNA 1): Behçet disease (ORPHA:117, occasional)
- IL23R (interleukin 23 receptor): Behçet disease (ORPHA:117, occasional)
- KLRC4 (killer cell lectin like receptor C4): Behçet disease (ORPHA:117, occasional)
- MEFV (MEFV innate immunity regulator, pyrin): Behçet disease (ORPHA:117, occasional)
- POLG (DNA polymerase gamma, catalytic subunit): Autosomal recessive progressive external ophthalmoplegia (ORPHA:254886, occasional)
- RRM1 (ribonucleotide reductase catalytic subunit M1): Autosomal recessive progressive external ophthalmoplegia (ORPHA:254886, occasional)
- STAT4 (signal transducer and activator of transcription 4): Behçet disease (ORPHA:117, occasional)
- TK2 (thymidine kinase 2): Autosomal recessive progressive external ophthalmoplegia (ORPHA:254886, occasional)
- TLR4 (toll like receptor 4): Behçet disease (ORPHA:117, occasional)
- TLR7 (toll like receptor 7): systemic lupus erythematosus 17 (OMIM:301080, 1/3)
- TOP3A (DNA topoisomerase III alpha): Autosomal recessive progressive external ophthalmoplegia (ORPHA:254886, occasional)
- UBAC2 (UBA domain containing 2): Behçet disease (ORPHA:117, occasional)

Further genes annotated to more specific terms (3):
- NLRP3 (NLR family pyrin domain containing 3)
- NOD2 (nucleotide binding oligomerization domain containing 2)
- PRORP (protein only RNase P catalytic subunit)
